Organism: Bos taurus
Source: Gene Ontology annotations
Aspect: biological process
Evidence codes: IEA electronic annotation; ISS sequence or structural similarity

Genes annotated directly (1):
- LOXL2 (lysyl oxidase like 2): involved in, IEA; ISS

GO term: negative regulation of stem cell population maintenance
Any process that stops, prevents or reduces the frequency, rate or extent of stem cell population maintenance.
Identifier: GO:1902455
Synonyms: down regulation of stem cell maintenance; down-regulation of stem cell maintenance; downregulation of stem cell maintenance
Parent terms: is a negative regulation of developmental process; is a negative regulation of multicellular organismal process; is a regulation of stem cell population maintenance
Regulates: negatively regulates stem cell population maintenance
